Puumala virus bank vole/CG1820/Russia/1984: curated Gene Ontology annotations
Source: UniProt-GOA
Evidence codes: ISS sequence or structural similarity

RNA-templated viral transcription (biological process, GO:0039696)
- L (RNA-directed RNA polymerase L): involved in, ISS

negative stranded viral RNA replication (biological process, GO:0039689)
- L: involved in, ISS

host cell Golgi membrane (cellular component, GO:0044178)
- GP (Envelopment polyprotein): located in, ISS

host cell cytoplasm (cellular component, GO:0030430)
- N (Non-structural protein NS-S): located in, ISS

host cell endoplasmic reticulum membrane (cellular component, GO:0044167)
- GP: located in, ISS

host cell mitochondrion (cellular component, GO:0033650)
- GP: located in, ISS

host cell surface (cellular component, GO:0044228)
- GP: located in, ISS

virion membrane (cellular component, GO:0055036)
- GP: located in, ISS
